Organism: Homo sapiens
Source: Orphanet rare diseases and associated genes

Associated genes (1):
- CLCN2 (chloride voltage-gated channel 2): disease-causing germline mutation(s), PMID:29403011

Disease: Familial hyperaldosteronism type II
A heritable form of primary aldosteronism (PA) characterized by hypertension of varying severity, non-glucocorticoid remediable hyperaldosteronism, variable hypokalemia, low plasma renin activity (PRA) and increased aldosterone-to-renin ratio.
Identifier: ORPHA:404
Parent terms: is a Genetic neuroendocrine tumor; is a Familial hyperaldosteronism; is a Adrenal/paraganglial tumor
